follicular thyroid carcinoma
Caenorhabditis elegans, Alliance of Genome Resources disease annotations

A differentiated thyroid gland carcinoma that has material basis in follicular cells.

Identifier: DOID:3962
Synonyms: follicular adenocarcinoma; follicular adenocarcinomas; follicular adenocarcinoma, well differentiated; follicular carcinoma; follicular carcinoma of the thyroid gland; follicular thyroid carcinomas
Parent terms: is a differentiated high-grade thyroid carcinoma
Child terms with annotated genes: oncocytic carcinoma of the thyroid (4)
Evidence codes: IEA electronic annotation

Associated genes (3):
- daf-18 (Phosphatidylinositol 3,4,5-trisphosphate 3-phosphatase and dual-specificity protein phosphatase daf-18): implicated via orthology, IEA based on Pten (Mmu)
- let-60 (Ras protein let-60): implicated via orthology, IEA based on NRAS (Hsa)
- kin-2 (cAMP-dependent protein kinase regulatory subunit): implicated via orthology, IEA based on Prkar1a (Mmu)

Further genes annotated to more specific terms (4):
cec-1, ndua-13, pbs-1, tin-44
